Organism: Rattus norvegicus
Source: Rat Genome Database, Mammalian Phenotype annotations

Genes whose perturbation gives this phenotype (1):
- C6 (complement C6): PMID:17034580

Phenotype: decreased susceptibility to experimental autoimmune myasthenia gravis
reduced likelihood that an organism will develop disease symptoms similar to human myasthenia gravis upon induction with antigens to acetylcholine receptor subunits
Identifier: MP:0004824
Synonyms: decreased susceptibility to EAMG; increased resistance to EAMG; increased resistance to experimental autoimmune myasthenia gravis; reduced susceptibility to experimental autoimmune myasthenia gravis
Parent terms: is a decreased susceptibility to autoimmune disorder
